Ms4a6b
Mus musculus, miEAA, miRTarBase mature

microRNAs (9):
mmu-miR-129-5p mmu-miR-3065-5p mmu-miR-3066-5p mmu-miR-329-3p mmu-miR-362-3p mmu-miR-380-5p mmu-miR-463-3p mmu-miR-511-5p mmu-miR-5116
